GO term: 1-acylglycerophosphocholine O-acyltransferase activity
Species: Canis lupus familiaris
Database: Gene Ontology annotations
Description: Catalysis of the reaction: 1-acyl-sn-glycero-3-phosphocholine + acyl-CoA = phosphatidylcholine + CoA.
Identifier: GO:0047184
Parent terms: is a acyltransferase activity, transferring groups other than amino-acyl groups
Aspect: molecular function
Evidence codes: IBA biological aspect of ancestor; IEA electronic annotation

Genes annotated directly (2):
- LPCAT3 (lysophosphatidylcholine acyltransferase 3): enables, IEA; IBA
- TAFAZZIN (tafazzin, phospholipid-lysophospholipid transacylase): enables, IBA; IEA

Genes annotated directly: enables, IEA (4):
LPCAT4, LPCAT1, PRDX6, LPCAT2
